Factor: E2f6 (E2F transcription factor 6)
Species: Mus musculus
Database: ChIP-Atlas target genes
Method: ChIP-seq peaks within 1 kb of the transcription start site, averaged over public experiments; at most 1,000 genes are listed

Genes ranked by mean peak score (1000):
Aip, Rab8a, Rnf130, Meiosin, Cc2d1a, Brme1, Atl3, Spata22, Zcwpw1, Mepce, Tuba3a, Dazl, Mcm3, Rad54b, Rmi2, Tmtc3, Cep290, Rps6ka5, Kbtbd12, Lypd4, Dmrtc2, Kbtbd6, Ube2q1, A430005L14Rik, E2f6,
Spop, Zfp280d, Lipe, Fmnl3, Elof1, Akap11, Ppwd1, Cenpk, Ppat, Paics, Hsf2, Cherp, Slc25a31, Msh4, Gm17266, H3c15, H3c14, Recql, Golt1b, Mms22l, Tesmin, Camta1, Klhl22, Ugp2, Mars1,
Stag3, Gpc2, Mei1, Smc1b, Hook1, Anapc11, Alyref, Cdk5rap3, Fancl, Trmo, Cntln, H3c8, Meioc, Syce1, U2af2, Boll, Dcp2, Zpbp2, Mettl18, BC055324, Hormad1, Tfb1m, Tasor, Nup85, Agfg2,
Parp11, Vars1, D17H6S56E-5, Usp37, Cnot9, Tmed3, Rnf212, Tle7, Tra2b, Syce2, Nop58, Rab5b, Rps20, Sart3, Iscu, Ctps1, Stx17, Nek9, AW549877, Ddx4, Tex12, Exosc10, Cdc7, Rmi1, Hnrnpk,
Psmc3ip, Rad50, Wbp2nl, Ezh2, Obi1, Sycp2, Foxn2, Ilkap, 2310057M21Rik, Igf2r, Pip4p1, Diaph3, Trim28, Ptbp3, Ivns1abp, Prmt3, Nup62, Il4i1b, Atf5, Gpc3, Ift70a1, Kif2a, Gpr180, Ubap2, Tdrkh,
Lrrc10b, Terb2, Patl2, Ddx43, Usp6nl, Pcbp3, Mael, Ddx39b, Shcbp1l, Gnb1l, Eif1ad, Banf1, Rnf157, Ncapg2, Commd9, Lsm1, Bag4, Siva1, Nolc1, Hdac2, Sf3a2, Plekhj1, Rpl37a, Alms1, Cd2bp2,
Tmem80, Mmaa, Deaf1, Taok2, Hsf2bp, Terb1, Top6bl, Rnf212b, Haus6, Tmx1, Msh5, Majin, Mtx3, Stag1, Tti1, Rprd1b, Cep41, Atad2, Ubr7, Gon7, Gm20604, Pnpo, Cdc42ep3, Coq8a, Rcbtb2,
Mllt1, Tmprss12, Celsr2, Snx5, Mgme1, Gpr19, Casp7, Stk31, Osbpl5, Vps16, Pced1a, Mthfd1, Pclaf, Ndc80, Crkl, Gpat2, Tex19.1, Gar1, Tmem109, Nexmif, Iho1, Wdhd1, Socs4, Prpf40a, Arl6ip6,
Mtrr, Fastkd3, Dbp, Enkd1, 4933405L10Rik, Sumf1, Cpeb1, Neto2, Cd46, Rpa2, Mob1a, Kash5, Pigw, Myo19, Fam111a, Zkscan2, Grm8, Tssk3, Fam229a, Pogk, Rasef, Nxt1, Trim44, Crtc1, Dop1a,
Fbxo46, Cyct, Ep400, Stt3b, Mtx2, Tasor2, Dut, Rad51ap1, Ferry3, Prkdc, Mcm4, Ankrd37, Usf3, Zpbp, Pold3, Tex11, Strap, Bod1l, Mlf1, Rab6a, Hemk2, Dio3, Kbtbd7, Hey2, Usp39,
Tmem143, Syngr4, Srsf1, Gas2, Fancf, Ptprs, Rbm44, Sdc1, Dcaf12l1, Fnip2, C1ql1, Usp47, Rusf1, Gjb2, Dhx40, Pdxp, Pbx3, Srsf10, Ctnnd1, Btbd18, U2af1, Trnt1, Zfp507, Cntrl, Atad5,
Gpx4, Nup205, Dmc1, Uqcc2, Rfc3, Zmym6, Spo11, Pik3r2, Mettl13, Ap5z1, Serf1, Myh10, Pmf1, Snrpd1, Mesp2, Clk4, BC049762, Map2k7, Cnih3, Nfib, Cmss1, Pou2f1, Derl3, Blm, Rrm1,
Lhx2, Tex9, Sspn, Cry1, Sdf4, B3galt6, Pals1, Cmc1, Gpr63, Mfsd1, Rbm46, Pex2, Nsmce1, Psat1, Fsip1, Piezo1, Rasd2, Ssrp1, Inf2, Ikzf5, Acadsb, Tfdp1, Micu2, Msh2, Cops7a,
Ap1s1, Mlycd, Adarb1, Rabl6, Fadd, Mbd4, Ift122, Hsf5, Fut2b, Gtf2ird2, Dscc1, Shmt1, Atp5mc2, Cdca7l, Gtf2f2, Adad2, Agbl3, Pole4, Zfp422, Sdk1, Cblb, Nptx2, Slc43a2, Chka, Scfd2,
Rgmb, Zfp367, Ciart, Casp2, Ung, Alcam, Znrf2, Nes, Zfp948, Zdhhc23, Nubp1, Baiap2, Kdm3a, Zfp644, Alg10, Rbl1, Nbea, Ccdc15, Mns1, Mrpl23, Ercc5, Rps6kl1, Slc25a25, Naif1, Pde4a,
Fzd3, Cetn3, Pycr3, Mesp1, Ccdc167, Naf1, Pfn4, Poli, Cdca7, Vipas39, Ahsa1, Xndc1, Rnf121, Pcna, Cadps2, Rcbtb1, Umps, D1Pas1, Klhl40, Ezhip, Asmt, Med31, 4930563E22Rik, Nuak2, Cfdp1,
Arf6, Sae1, Sh3bgrl2, Dock3, Golga1, Dek, Fbxo33, Prss56, Topbp1, Mov10l1, Rybp, Dido1, Phf20, Rspry1, Psme3ip1, Mfap3l, Cdc6, Zfp438, Kat5, Lrrc45, Cenpx, Smpdl3b, Cradd, Henmt1, Fam221a,
Foxp2, Supt4a, Mycbp2, Pusl1, Acap3, Pold2, Zfp180, Cdip1, Ercc6l2, Vac14, Sgf29, Riox2, Noazfp, Cox5b, Slc9d1, Dcun1d2, Snn, Cenpu, Pms2, Aimp2, Gnpat, Fsaf1, Rap1gds1, Smarcad1, Bola1,
Map10, Clptm1l, Gins3, Macrod1, Zfp687, Smim19, Slc20a2, Igfbp3, Asph, Zfp385b, 9430038I01Rik, Morc2a, Sfswap, Pom121, Fignl1, Cnot6, Cdh2, Dbr1, Wipi1, Ttc32, Tada1, Zfp800, Naa11, 1700018B08Rik, Cfap410,
Dctd, Mxd3, Ptpdc1, Nudt9, Ticrr, Dnajc27, Polr3h, Ccdc166, Stx4a, Exo1, Smarca5, Mars2, Use1, Fer, Mrps18c, Helq, Gpbp1, Cmtm4, Lonrf1, Chst12, Dnpep, Tssk6, Ndufa13, Lrr1, Anapc5,
Mettl1, Eef1akmt3, Pelp1, Mamstr, Lztfl1, Capn10, Tfrc, Arfgap1, Gpr176, Insig2, Pdk4, Pnldc1, Gnaz, Cfap45, Foxred2, Hoxd1, Tdrd1, 4930524B15Rik, Wee1, Prr23a3, Erlin1, Nup210, Sgms1, St3gal1, Eri1,
Mis12, Hyou1, Derl2, Chchd6, Nek7, Kcnd3, Whr1, Dxo, Ybx2, Tasp1, Ece1, Elmod2, Lrrcc1, Stard4, Colgalt1, Polr1g, Atl2, Eif5a2, Arhgap35, Pdzrn3, Rnf8, Wdr5, Rpp25, Mnd1, Mapk7,
Rad9a, Uhrf2, Synm, Pemt, Hoxa4, Oasl1, Brd7, Susd1, Snrnp48, Trank1, Nhlrc2, Dclre1a, Phyhipl, Abraxas1, Bmp6, Rab10, Tfcp2, Mrs2, Prr23a2, Cers6, Clns1a, Mtg2, Rpia, Morc3, Smarcd2,
Hnrnpa1, Cbx5, Atp5mc1, Pus1, Cds1, Primpol, Cbs, Casp3, Acsl1, Tsnax, E2f1, Slc38a10, Igsf9, Fut8, Pip4k2a, Slc35b3, Tbc1d24, Srsf4, Ccdc82, Cdc45, Ywhae, Mlec, Sbk1, Ssbp4, Wwp2,
Chchd2l2, Pyurf, Odc1, Ecpas, Lrfn4, Fmr1, Dusp7, Cgas, Ran, Morc4, Ppp4r4, Ap3m1, Adk, Hells, Cxcl10, Khsrp, Adnp, Tusc1, Prr23a1, Sp9, Polr3k, Slc7a2, B230219D22Rik, Cdt1, Ccdc158,
Sntb1, Gtf3a, Sel1l, Gtf2a1, Sox30, Sil1, Taf10, Pllp, Sik2, Sim1, Usp36, Prps1l3, Mipol1, Tarbp1, Spdya, Bcl6b, Ulbp1, Nid2, Myo5a, Fam178b, Tuba1b, Timeless, Gmnn, Aebp2, Dnph1,
Apba1, Oser1, Agpat5, Irs2, Robo1, Hps5, Gtf2h1, Nr1d1, Mcm6, Retreg2, Foxk1, Cnppd1, Oard1, Nfya, Ccne2, Chrac1, Hnrnpm, Zfyve16, Tex10, Sirt1, Pls1, Wrnip1, Fut10, Coro2a, Zscan18,
Slf1, 2210408I21Rik, Gpd2, Ddx52, Sac3d1, Rfc4, Nbr1, Brca1, Snrnp25, Paip2b, Zmynd19, Minpp1, Smap1, Zfat, Tmem250, Shmt2, Cnksr3, Stn1, Rrp9, Parp3, Zfp111, Slc29a2, Gm4779, 8030474K03Rik, Pbx2,
Pitrm1, Hmgb2, Cpsf1, Ino80e, Hirip3, Fyn, Sppl2b, Rae1, Lsm7, Bcap29, Sin3a, Dnlz, Lekr1, Zfp821, Nup50, Mrto4, Emc1, Commd8, Mcm5, Tubgcp3, Phf7, Bap1, Ifrd2, Cep164, Zbtb47,
Msh6, Lmnb1, Kcnc3, Prim1, Rnf145, Terf2ip, Kars1, Actr3b, Nt5c2, Ina, Ebna1bp2, Cfap57, Slc25a51, Inip, Alpl, Ubfd1, Ears2, Snrpd2, Qpctl, Pars2, Brdt, Hlcs, Rad51ap2, Mpv17l2, Tex30,
Atad3a, Dcaf11, Sp1, Ipp, Rmdn1, Mier3, Bicc1, Eid1, Adora2b, Rrm2, Cdkn2a, Arhgap29, Mcrip1, Laptm4a, Exosc3, Dusp2, Nphp4, Kcnab2, Dnajb9, Nagpa, Mtfr1, Lrrc58, Xtbd1, Slc25a40, Dbf4,
Gpc6, Tet3, Tas1r1, Nol9, Myc, Pts, Ehd1, Ltbr, Rnps1, Rnf168, Chek1, Zgrf1, Larp7, Tpm3, Cavin3, Tra2a, Stpg2, Haus4, St3gal5, Gm4925, Arl1, Itpripl1, Dock1, Reep4, Itpa,
Odf2, Fam76b, Cep57, Arhgap20, Zfp696, Tigd5, Eef1d, Slc43a3, Phospho1, Mfge8, Ercc6, Qdpr, Pcid2, Cyb5b, Cul4a, Ss18, Psme3, Smc6, Gen1, Tmco6, Sycp1, Lig4, G3bp2, Adcy7, Prrg4,
Mre11a, Ankrd49, Rec114, BC052040, Cul1, Pola1, Dnajb3, Chaf1a, Nr1d2, Cmc2, Cenpn, Sc5d, Slc33a1, Slco4a1, Paxx, Cgn, Nefh, Ap1b1, Nppc, Mzt1, Gucy1b1, Bora, Auts2, Tex14, Rad51c,
Pold1, Slc6a17, Ltv1, Gcfc2, Akip1, Myg1, Elavl4, Vash2, Kcna3, Slc30a5, Tcam1, Med9, Xrcc4, Tmem167, Tbccd1, Dnajb11, Tbc1d7, Pus3, Ddx25, Nagk, Eif4b, Ctcf, Gfra4, Celf6, Mga,
Mapk8, Brca2, Ints10, Fam185a, Ccdc146, Smad2, Pibf1, Dis3, Washc4, Klf11, Cad, Ublcp1, Nadk2, Pld6, Tmeff2, Abhd6, Prr19, Papolb, Nufip1, Gpalpp1, Pbk, Slc10a7, Rbmxl1, Rabep1, Snx32,
Cmtr2, Pum2, Mylip, Ate1, Kit, Wdr81, Trmt6, Mcm8, Abhd13, Npat, Atm, Tbc1d15, Slc6a4, Adat1, Smim10l1, Fam174b, Smc1a, Ribc1, Zfp451, Coprs, Nup214, Lcorl, Nhsl2, Ggct, Bard1,
Setdb2, Nkapl, Gm45935, Cab39l, Ahcyl1, Liph, Mmut, Cenpq, Alad, Rer1, Morn1, Recql4, Lrrc14, Uhrf1, Rnaseh2b, Cfap20dc, Rab6b, Gmps, Hspa14, Cdnf, Xrra1, Spcs2, Slc6a16, Slc26a2, Snrpa1,
Fzd6, Asap1, Rab37, Ccdc85c, Ankrd54, Dst, Bend6, Them6, Yars1, S100pbp, Mief2, Slc35b2, Wwox, Wdr4, Exosc2, Nmral1, Calu, Errfi1, Ccnj, Adissp, Tfip11, Rabep2, Slc35e3, Tmem132a, Rheb,
Insr, Naa40, Ank2, Kansl3, Jtb, Taf15, Fbxo48, Arhgef10, Hinfp, Gcsh, 4930447C04Rik, Rab4a, Dnajc10, Ccdc102a, Zfp623, Arhgdia, Ahi1, Bambi, Ttc41, Hsp90b1, Swsap1, Msmo1, Jag2, Tpst1, Slf2
